Virus-Host PPI P-HIPSTer 2020
Organism: Homo sapiens
Source: Enrichr
Each entry lists human proteins that interact, or are predicted to interact, with a virus or viral protein.

YWHAG, YWHAE, YWHAB, YWHAQ, SFN, YWHAZ, YWHAH (Orf virus ORF116 hypothetical protein)
YWHAG, YWHAE, YWHAB, YWHAQ, SFN, YWHAZ, YWHAH (Orf virus ORF121 hypothetical protein)
YWHAG, YWHAE, YWHAB, YWHAQ, SFN, YWHAZ, YWHAH (Oropouche virus RNA polymerase)
YWHAG, SRC, YWHAE, YWHAB, YWHAQ, SFN, YWHAZ, YWHAH (Oropouche virus nucleoprotein (gene: N))
YWHAG, YWHAE, YWHAB, YWHAQ, SFN, YWHAZ, YWHAH (Papiine alphaherpesvirus 2 envelope glycoprotein I (gene: US7))
YWHAG, YWHAE, YWHAB, YWHAQ, SFN, YWHAZ, YWHAH (Papiine alphaherpesvirus 2 envelope glycoprotein K (gene: UL53))
YWHAG, YWHAE, YWHAB, YWHAQ, SFN, YWHAZ, YWHAH (Papiine alphaherpesvirus 2 deoxyribonuclease (gene: UL12))
YWHAG, YWHAE, YWHAB, YWHAQ, SFN, YWHAZ, YWHAH (Papiine alphaherpesvirus 2 transactivating tegument protein VP16 (gene: UL48))
YWHAG, YWHAE, YWHAB, YWHAQ, SFN, YWHAZ, YWHAH (Papiine alphaherpesvirus 2 myristylated tegument protein (gene: UL11))
YWHAG, YWHAE, YWHAB, YWHAQ, SFN, YWHAZ, YWHAH (Papiine alphaherpesvirus 2 tegument protein UL14 (gene: UL14))
YWHAG, YWHAE, YWHAB, YWHAQ, SFN, YWHAZ, YWHAH (Papiine alphaherpesvirus 2 tegument protein UL16 (gene: UL16))
YWHAG, YWHAE, YWHAB, YWHAQ, SFN, YWHAZ, YWHAH (Papiine alphaherpesvirus 2 regulatory protein ICP22 (gene: US1))
YWHAG, YWHAE, YWHAB, YWHAQ, SFN, YWHAZ, YWHAH (Papiine alphaherpesvirus 2 DNA packaging tegument protein UL25 (gene: UL25))
YWHAG, YWHAE, YWHAB, YWHAQ, SFN, YWHAZ, YWHAH (Papiine alphaherpesvirus 2 ubiquitin E3 ligase ICP0 (gene: RL2))
YWHAG, YWHAE, YWHAB, YWHAQ, SFN, YWHAZ, YWHAH (Papiine alphaherpesvirus 2 tegument protein UL37 (gene: UL37))
YWHAG, YWHAE, YWHAB, YWHAQ, SFN, YWHAZ, YWHAH (Papiine alphaherpesvirus 2 tegument protein VP11/12 (gene: UL46))
YWHAG, YWHAE, YWHAB, YWHAQ, SFN, YWHAZ, YWHAH (Papiine alphaherpesvirus 2 transcriptional regulator ICP4 (gene: RS1))
YWHAG, YWHAE, YWHAB, YWHAQ, SFN, YWHAZ, YWHAH (Papiine alphaherpesvirus 2 DNA packaging protein UL32 (gene: UL32))
YWHAG, RB1, YWHAE, YWHAB, YWHAQ, SFN, YWHAZ, YWHAH (Papiine alphaherpesvirus 2 DNA polymerase catalytic subunit (gene: UL30))
YWHAG, YWHAE, YWHAB, YWHAQ, SFN, YWHAZ, YWHAH (Papiine alphaherpesvirus 2 DNA packaging tegument protein UL17 (gene: UL17))
YWHAG, SRC, YWHAE, YWHAB, YWHAQ, GRB2, YWHAZ, YWHAH (Parainfluenza virus 5 membrane protein (gene: M))
APP, UBC, BAG3, STAT3, EP300, UBD (Powassan virus matrix protein M)
YWHAG, YWHAE, YWHAB, YWHAQ, SFN, GRB2, YWHAZ, YWHAH (Powassan virus non-structural protein NS1)
YWHAG, YWHAE, YWHAB, YWHAQ, SFN, YWHAZ, YWHAH (Punta Toro virus NS protein)
SRC, GSK3B, DYNLL1, STAT1, STAT3, GRB2, DYNLL2, DNAL4 (Rabies lyssavirus phosphoprotein M1)
YWHAG, YWHAE, YWHAB, YWHAQ, GRB2, YWHAZ, YWHAH (Respiratory syncytial virus Matrix protein (M) (gene: M))
YWHAG, YWHAE, YWHAB, YWHAQ, GRB2, YWHAZ, YWHAH (Respiratory syncytial virus type A matrix protein (gene: M))
YWHAG, YWHAE, YWHAB, YWHAQ, SFN, YWHAZ, YWHAH (Reston ebolavirus RNA-dependent RNA polymerase (gene: L))
SRC, STAT1, ITGA4, STAT3, EP300, GRB2 (Rhinovirus A protease 3C)
SRC, STAT1, STAT3, ARHGEF4, GRB2 (Rhinovirus A P2-A polypeptide)
YWHAG, YWHAE, YWHAB, YWHAQ, SFN, YWHAZ, YWHAH (Rhinovirus A P2-B polypeptide)
YWHAG, YWHAE, YWHAB, YWHAQ, SFN, YWHAZ, YWHAH (Rhinovirus A81 2B)
SRC, STAT1, STAT3, ARHGEF4, ATM, GRB2, ICAM1 (Rhinovirus A81 2A)
SRC, STAT1, ITGA4, STAT3, EP300, ATM, GRB2, ICAM1 (Rhinovirus A81 3C)
YWHAG, YWHAE, YWHAB, YWHAQ, SFN, YWHAZ, YWHAH (Rhinovirus A98 2B)
SRC, STAT1, ITGA4, STAT3, EP300, GRB2 (Rhinovirus A98 3C)
SRC, STAT1, ITGA4, STAT3, ATM, BRCA1, GRB2 (Rhinovirus B 3C)
SRC, STAT1, ITGA4, STAT3, BRCA1, GRB2, ICAM1 (Rhinovirus B14 protease 3C)
SRC, STAT1, ITGA4, STAT3, ATM, BRCA1, GRB2 (Rhinovirus B48 3C (P3-C))
SRC, STAT1, ITGA4, STAT3, ATM, BRCA1, GRB2 (Rhinovirus B69 3C)
